Transcription factor: ERG (ETS transcription factor ERG) (part 10 of 11)
Species: Homo sapiens
Database: UniBind robust binding sites
Method: ChIP-seq peaks with a well-placed motif match, within 1000 bases of a transcription start site; from most of the collection's experiments

Genes with a site, most supported first, continued:
ENSG00000257327, RPL18AP3, TXNRD1-AS1, EID3, C12orf75-AS1, CKAP4, LOC124900324, PRDM4-AS1, AC126177.3, ENSG00000257951, ENSG00000257129, AC087893.2, AC007570.1, MVK, MMAB, RN7SKP250, FAM222A-AS1, ANKRD13A, ENSG00000280426, ENSG00000258373, AC073575.2, SDS, LOC105369998, ENSG00000258244, TBX3-AS1,
ENSG00000257683, MIR620, HRK, AC073864.1, AC084291.1, LINC02423, AC004263.2, AC003982.1, AC069234.5, MIR4700, ACADS, HNF1A-AS1, C12orf43, TIALD, HPD, ENSG00000257097, HCAR2, COPS5P2, ENSG00000250091, AC068790.6, ENSG00000256827, ENSG00000280354, ENSG00000279334, TMEM132B, ENSG00000280364,
AC025160.1, GLT1D1, TMEM132D-AS1, ENSG00000256906, AC063926.1, ENSG00000279905, AC073912.1, ADGRD1, ENSG00000256810, ENSG00000279455, SNORA49, ENSG00000279640, AC138466.3, ENSG00000256943, ENSG00000278872, AC079031.1, LRCOL1, RNU6-327P, ENSG00000278949, ZNF891, ZNF10, ENSG00000256825, ENSG00000236834, ANKRD26P3, ZMYM5,
AL355001.2, ZMYM2, ENSG00000238286, ENSG00000279135, RPSAP54, ENSG00000233851, ENSG00000230022, ENSG00000226507, ENSG00000230535, ENSG00000262619, RPLP1P13, ENSG00000231417, ENSG00000273628, ENSG00000291041, ENSG00000276958, RNU6-53P, ENSG00000179141, ENSG00000279499, ENSG00000286286, ENSG00000231894, ENSG00000270008, STARD13-AS, AL139081.2, AL161891.1, AL390071.1,
SOHLH2, SPART-AS1, SPART, NDE1P2, CSNK1A1L, RN7SKP1, TRPC4, ENSG00000287477, ENSG00000229437, ENSG00000215483, ENSG00000288542, KBTBD6, KBTBD6-DT, CHCHD2P11, EPSTI1, ENSG00000226519, ENSG00000225727, TSC22D1-AS1, LOC105370185, GTF2F2, KCTD4, AL359880.1, RPL27AP8, CYSLTR2, ENSG00000235957,
MLNR, THAP12P10, CDADC1, ENSG00000288743, C13orf42, ENSG00000274316, ENSG00000271652, ENSG00000288765, PCDH17, ENSG00000271190, RNU7-88P, ENSG00000223815, LINC00358, ENSG00000276586, MIR548X2, H3P36, RPL21P109, LINC00347, RIOK3P1, SSR1P2, ENSG00000178734, MYCBP2, LOC127898562, EDNRB, LOC780529,
AL158064.1, ENSG00000226683, VENTXP2, AL590681.1, AL445604.1, AL162493.1, SLITRK6, MIR4500, ENSG00000283130, ENSG00000225530, ENSG00000271395, LINC00559, RNA5SP34, ENSG00000292285, AL354811.2, RNY4P27, CLDN10-AS1, ENSG00000226977, SLC15A1, ENSG00000229918, ENSG00000275919, AL137139.2, AL136526.1, NALCN, ITGBL1,
RNA5SP38, RPL35P9, ENSG00000279157, ENSG00000227248, AL359436.1, AL138694.1, MYO16-AS1, ENSG00000229792, LINC00676, AL163541.1, ENSG00000279237, SOX1, SOX1-OT, AL356740.1, F10-AS2, AL137002.1, MIR8075, GRTP1-AS1, AL442125.1, GRK1, LINC00452, ENSG00000226158, ENSG00000277252, OR4N1P, RNA5SP382,
KLHL33, RPS26P9, LOC101929718, ZNF219, TMEM253, OR10G2, TRAV16, TRAV17, TRAV19, TRAV21, ENSG00000276428, TRDV1, TRAV32, TRAV33, TRAV35, ENSG00000259068, TRDV2, TRAJ61, TRAJ59, TRAJ60, TRAJ49, TRAJ48, TRAJ35, TRAJ29, TRAJ24,
TRAJ23, TRAJ4, TRAJ3, ABHD4, AC243965.2, AP1G2-AS1, AL135999.3, AL136419.3, DHRS4L1, ENSG00000259371, ENSG00000289757, REC8, TSSK4, ENSG00000258657, STXBP6, AL110292.1, AL133372.2, NUBPL, ENSG00000257155, AL161851.1, RPL9P3, AL133163.2, KRT18P6, MBIP, AL132857.1,
NKX2-8, SSTR1, AL109628.2, GLRX5P3, ENSG00000258636, ENSG00000289436, ENSG00000258828, DOCK11P1, PRPF39, PRPF39-DT, RPL10L, AL591767.1, RN7SL3, LOC105370489, ENSG00000259157, NID2, ENSG00000258981, ENSG00000261208, AL365295.1, AL163953.1, LINC02331, ENSG00000285774, AL355073.1, LINC02284, ENSG00000259136,
CCDC198, SLC35F4, ACTR10, RNU6-341P, ENSG00000258650, LOC101927702, SIX6, MNAT1, ENSG00000288928, HIF1A-AS3, ENSG00000258638, KCNH5, AL049871.1, LOC124903437, RNU7-116P, MIR7855, ENSG00000288779, AL139022.2, LINC02324, EIF1AXP2, LINC02290, ENSG00000289208, AL121820.2, ENSG00000287913, AL359317.1,
SLC10A1, SMOC1, TMEM183AP4, ENSG00000258930, AC004817.1, ENSG00000269945, AC004817.5, SIPA1L1-AS1, ENSG00000259079, RGS6, ENSG00000239544, AC005280.1, AC005225.3, RNU6-240P, PNMA1, LINC02274, RN7SL530P, VRTN, SYNDIG1L, ENSG00000258425, LOC100419503, ENSG00000258740, ENSG00000243225, RN7SL356P, MIR1260A,
AC008056.3, DIO2, DIO2-AS1, ENSG00000205579, AL357172.1, LINC02316, ENSG00000259096, SPATA7, ZC3H14, ENSG00000283627, ENSG00000258380, AL139193.1, ENSG00000279286, TC2N, LGMN, ASB2, IFI27, SERPINA2, SERPINA13P, AL121612.1, BDKRB2, ENSG00000258691, LOC105370645, LINC02325, LINC02312,
LINC01550, BCL11B, ENSG00000258504, AL157871.6, AL117190.2, SNORD114-28, SNORD114-27, MIR494, MIR1193, MIR544A, MIR889, MIR377, MIR412, MIR369, MIR410, MIR409, MIR656, AL355836.2, AL049836.2, DIO3, MIR1247, ENSG00000258959, LINC02323, AL132801.1, RPL13P6,
AL049840.6, AL049840.4, AL512357.2, ENSG00000213159, AL583810.2, AL583810.3, NUDT14, ENSG00000257622, IGHD2-21, IGHV4-4, IGHVIII-5-2, IGHV1-18, IGHV3-22, IGHV3-23, IGHV1-24, ENSG00000238275, ENSG00000276210, IGHV4-30-2, IGHV3-33, IGHVIII-38-1, ENSG00000228757, IGHV3-41, ENSG00000229092, IGHVIII-47-1, IGHV3-48,
IGHV3-49, IGHV3-52, IGHV3-53, IGHV4-59, IGHVIII-67-4, IGHV3-71, IGHVIII-76-1, ENSG00000274347, ENSG00000258706, ENSG00000258628, AC023310.4, NBEAP4, SNORD64, PWAR5, SNORD115-33, RNA5SP390, GABRA5, ENSG00000248334, GOLGA8M, ENSG00000256951, ENSG00000291058, ENSG00000271616, ENSG00000291258, LINC02249, RN7SL82P,
ENSG00000260382, TRPM1, CHRNA7, SCG5, AC123768.5, ENSG00000288726, ENSG00000215296, GOLGA8A, ENSG00000252425, ENSG00000280396, ENSG00000259592, AC021231.1, ENSG00000261635, ENSG00000259192, LOC105370781, GPR176-DT, BUB1B, ENSG00000259307, RHOV, ENSG00000274798, LOC105376713, AC020661.2, ENSG00000259838, PLA2G4B, RNA5SP393,
PLA2G4E, RNU6-188P, AC018362.2, TRIM69, ENSG00000259338, LOC124900370, ENSG00000279014, AC025580.3, COXFA4L3, AC009558.1, RN7SL307P, AC022306.3, RPL32P30, AC073964.1, RNU6-90P, AC090970.2, AC023906.2, ENSG00000231169, ENSG00000259550, ENSG00000230183, RN7SL568P, ENSG00000261072, AC090517.2, ZNF280D, AC010999.1,
LINC01413, CGNL1, AC025271.4, ENSG00000259285, LIPC, ENSG00000182625, ENSG00000199730, ENSG00000278513, LOC100289091, SNORD3P1, ENSG00000259393, AC092757.2, ENSG00000259675, ENSG00000259564, LOC107984784, MIR6085, AC087612.1, DAPK2-AS1, SNX22, ENSG00000259635, ENSG00000270218, RASL12, KBTBD13, ENSG00000259258, CILP,
IGDCC3, AC116913.1, AC013564.1, AC093334.1, SMASR, MIR4312, SPESP1, SPESP1-NOX5, U3, LINC02205, SALRNA3, ENSG00000235420, ENSG00000243568, GRAMD2A, ENSG00000243007, AC100827.4, REC114, RN7SL429P, ENSG00000286696, FAM219B, ENSG00000288901, ENSG00000260892, TMEM266, AC027243.1, AC027243.2,
RCN2, RN7SL278P, ENSG00000259652, AC090181.2, LINGO1-AS2, ACSBG1, CHRNA3, ENSG00000259555, ENSG00000279235, ANKRD34C, ENSG00000287408, ENSG00000258010, CEMIP, ENSG00000279834, CFAP161, AC023034.1, MEX3B, ADAMTS7P1, ENSG00000290944, ENSG00000278603, ENSG00000260836, FSD2, UBE2Q2P7, AC136698.1, ENSG00000290688,
AC048382.1, ENSG00000285667, RNU6-339P, LOC727751, ENSG00000259630, ENSG00000259375, AC021739.5, MIR1276, ENSG00000259195, AGBL1-AS1, NTRK3, MIR1179, MIR3529, ACAN, ENSG00000259350, RLBP1, AC133637.2, MIR9-3, RHCG, RNU6-132P, ENSG00000259441, ENSG00000228998, AC103739.2, RN7SL363P, AC123784.1,
ENSG00000258925, ENSG00000272298, ENSG00000258741, AC108457.1, AC087633.1, ENSG00000258773, LETR1, ENSG00000285700, LOC105370993, ENSG00000259702, AC012409.1, AC012409.4, AC087477.5, ENSG00000251209, LINC02251, AC015660.3, CERS3, AC015712.7, ENSG00000259755, OR4F6, OR4F13P, AC140725.1, MIR1302-10, WASH3P, DDX11L10,
ENSG00000260803, ENSG00000226942, RHBDF1, NPRL3, RGS11, NME4, RAB11FIP3, AL023881.1, ENSG00000261691, ENSG00000279441, MSLN, LMF1-AS1, CACNA1H, ENSG00000259910, TPSG1, TPSD1, PERCC1, AL031600.2, NME3, RPL3L, CASKIN1, MIR3178, PRSS33, KREMEN2, IL32,
ZSCAN10, AC006111.1, AC006111.3, DPPA3P6, ADCY9, UBALD1, SEPTIN12, SMIM22, PPL, RBFOX1, ENSG00000260350, CIITA, DEXI, APOLTP, AC007601.2, SHISA9, ENSG00000262235, ENSG00000262097, AC130650.2, LINC02130, NOMO1, MPV17L, ENSG00000261130, BMERB1, AC026401.1,
ENSG00000280429, MYH11, ENSG00000279729, AC138811.1, ENSG00000280265, ENSG00000259925, ENSG00000275908, ZP2, RNU6-196P, VWA3A, LOC105371129, SLC68A2P, SMG1P1, RRN3P3, ENSG00000291060, AC008870.1, AC012317.1, LCMT1, LCMT1-AS1, AC008741.1, LINC02195, AC009035.1, ENSG00000261045, TPRKBP2, NUPR1,
ENSG00000271495, ATP2A1, ATP2A1-AS1, CD19, LOC101928188, AC009093.4, NPIPB11, ENSG00000205534, ENSG00000279583, CA5AP1, ENSG00000281348, MVP, ENSG00000279789, TLCD3B, SGF29P2, ENSG00000261680, AC106886.3, CTF1, CTF2P, STX1B, AHSP, ENSG00000259950, ENSG00000259990, NAMPTP3, AC023824.1,
LOC112268173, C2orf69P1, ENSG00000259856, ENSG00000280376, MYLK3, ENSG00000260281, ENSG00000243609, MRPS21P8, NCOA5LP, AC007610.5, LOC124900375, ENSG00000260031, ENSG00000261092, ENSG00000261047, ENSG00000260057, AC007333.1, CHD9NB, LINC02140, LOC105371272, ENSG00000259725, CES5A, MIR3935, AC009102.1, AMFR, ENSG00000205361,
ENSG00000291095, MT1IP, AC009090.6, ENSG00000260828, MTCH2P3, ENSG00000260545, RNU6-269P, NDRG4, CDH11, ENSG00000260650, AC018557.3, NAE1, CA7, ENSG00000288854, RRAD, ENSG00000265408, EXOC3L1, ELMO3, SLC9A5, TSNAXIP1, RANBP10, NRN1L, ENSG00000289618, LOC124900379, AC020978.6,
ENSG00000279621, ESRP2, RNU4-30P, CDH3-AS1, TMED6, ENSG00000259900, ENSG00000260371, MIR140, AARS1, ENSG00000279412, ENSG00000279122, ENSG00000279123, CALB2, LOC105371335, CHST4, AC010547.2, AC009097.3, SNORD71, ENSG00000242176, PKD1L3, AC009075.1, AC004943.1, ENSG00000279591, AC116667.1, AC009120.2,
NPIPB15, FA2H, AC099508.1, ZFP1, CTRB1, TMEM170A, ENSG00000261717, CNTNAP4, ENSG00000278862, LINC01227, ENSG00000278985, C16orf46-AS1, AC092718.9, MIR4720, ENSG00000279476, MIR7854, LOC101928446, AC010551.1, AC025280.2, AC092275.1, LINC00311, AC092377.1, GSE1-AS1, AC018695.9, LOC101928557,
ENSG00000279907, ENSG00000269667, AC092723.4, AC135012.2, FOXF1, FENDRR, FOXL1, AC009154.2, ENSG00000289423, AC106745.1, AC136285.3, ZCCHC14, ZCCHC14-DT, JPH3, LOC124903750, ENSG00000270385, LOC105371401, ENSG00000260420, SNAI3, AC138028.6, ENSG00000224888, AC135782.2, LINC00304, CDH15, ENSG00000287351,
CMPK1P2, AC010538.1, SPIRE2, AC133919.1, LINC02193, DOC2B, AC015853.1, ENSG00000262434, AC090617.3, ENSG00000262810, ENSG00000262402, AC090617.2, LOC101927839, ENSG00000272911, CLUH, AC005696.1, MIR1253, hsa-mir-1253, OR3A1, OR1E1, SPATA22, AC027796.1, VMO1, ENSG00000280254, GP1BA,
AC004771.2, LOC339166, ENSG00000285471, SLC13A5, TEKT1, ALOX12, AC040977.1, MIR497, MIR195, ENSG00000267532, ENSG00000262067, ENSG00000279812, AC003688.2, SOX15, HES7, SNORD118, ENSG00000279152, LOC124903916, MFSD6L, PIK3R6, AC002091.1, AC087501.2, AC005323.2, MYHAS, TMEM220,
TMEM220-AS1, ENSG00000285220, AC015908.4, AC005548.1, MIR744, MYOCD, ENSG00000280168, MGC12916, ENSG00000227790, ENSG00000290377, RN7SL442P, SNORD49A, AC093484.4, ZNF624, AC098850.2, AC022596.2, LINC03227, ENSG00000260328, AC020558.6, SMCR2, MIR6777, SREBF1, MYO15A, AC087164.1, EVPLL,
ENSG00000289213, ENSG00000265185, RNF112, RPS2P46, SLC47A1, RNU6-258P, AC004702.1, KRT17P6, RNASEH1P1, ENSG00000233098, AC087393.2, LINC01563, ENSG00000289453, AC068418.2, ENSG00000264970, LOC124903956, SYPL1P2, ENSG00000266356, CPDP1, LOC112267992, VTN, AC002094.4, ENSG00000279532, AC015917.2, H3P41,
RPS7P1, TLCD1, SEZ6, ENSG00000178082, AC068025.1, RNU6-1034P, CORO6, AC104564.2, ENSG00000264435, KRT17P3, AC138207.1, MIR4724, ENSG00000264164, ENSG00000265293, ENSG00000280033, AC026620.1, ENSG00000265794, AC005899.1, SPACA3, ASIC2, CCL7, CCL1, TMEM132E-DT, ENSG00000278860, AC022903.1,
AC022916.4, ENSG00000267744, AC060766.4, AC015911.5, TAF5LP1, SLFN14, ENSG00000267592, CCL5, 7SK, CCL14, AC244100.4, CCL23, CCL4, AC243829.2, CCL4L2, LHX1, LOC105371757, ENSG00000279119, FBXO47, ENSG00000280177, ENSG00000266101, STAC2, PNMT, IKZF3, GSDMB,
RAPGEFL1, KRTAP3-3, KRTAP4-4, TBC1D3P7, KRT36, KRT16, ENSG00000289252, KCNH4, HCRT, HSD17B1P1, ENSG00000280183, CNTD1, COA3, AOC3, G6PC1, LINC02594, MPP3, CD300LG, FAM215A, ENSG00000261514, PPY, LOC124904152, LOC105371789, RUNDC3A, ENSG00000267750,
GFAP, ACBD4, ENSG00000267446, ENSG00000289729, MIR5089, RNU6-1201P, SKAP1, ENSG00000239552, HOXB4, MIR10A, HOXB6, PRAC1, TTLL6, LOC124900395, ENSG00000248895, IGF2BP1, AC091133.3, PHOSPHO1, ENSG00000229944, ENSG00000249176, CACNA1G, ABCC3, ENSG00000278963, WFIKKN2, RPL5P33,
AC005920.2, ENSG00000262271, COX11, STXBP4, LOC100418888, TMEM100, AC015912.1, AC003950.1, ENSG00000286732, ENSG00000285930, EPX, MIR142, ENSG00000266561, AC025521.1, RNU2-58P, RNU6-450P, KRT18P61, ENSG00000254114, NACA2, AC080038.2, ENSG00000279713, MARCHF10, MARCHF10-DT, AC005803.1, SNORD104,
SNHG25, ENSG00000272006, ENSG00000289587, CACNG5, AC005544.2, HELZ, ENSG00000266473, LOC124900398, ENSG00000279917, ENSG00000266858, AC005332.6, FAM20A, RNU7-155P, SOX9, SOX9-AS1, CPSF4L, AC032019.2, AC103809.1, KIF19, BTBD17, CD300H, CDK3, EVPL, GALR2, ENSG00000267376,
QRICH2, RNU6-24P, AC015802.1, RNU6-227P, AC016168.4, AC111182.1, AC021683.5, TK1, AFMID, ENSG00000283914, SOCS3, SOCS3-DT, AC022966.2, CEP295NL, AC100788.1, AC100791.3, ENSG00000279273, RPTOR, ENSG00000289764, LOC101928855, AC127496.4, AC127496.5, PVALEF, LMTK1, ENSG00000279187,
AC110285.2, ENSG00000289913, SLC25A10, ENSG00000263585, DCXR, DCXR-DT, AC132872.3, FN3KRP, ENSG00000263063, MIR8078, ROCK1P1, AP000915.1, COLEC12, CETN1, CLUL1, LOC100129774, LOC105371956, ENSG00000266397, RNU7-25P, RN7SL39P, DLGAP1-AS3, ENSG00000265316, EPB41L3, ENSG00000264000, L3MBTL4,
ENSG00000266441, AC006566.1, AP001094.2, COP1P1, ENSG00000225212, ENSG00000266708, AP000864.1, AP001033.3, ENSG00000212572, RN7SL862P, RNA5SP449, AC006238.1, APCDD1, LOC105371993, ENSG00000267165, ENSG00000267533, AP005264.3, CIDEA, RNU6-170P, AP001029.1, AP005482.2, ENSG00000267656, AP002505.3, MC5R, GREB1L-DT,
MIR320C1, ENSG00000266283, UBE2CP2, LINC02958, HRH4, AC018697.1, AC007996.1, ENSG00000266184, CHST9, ENSG00000286605, DSC2, ENSG00000280380, ENSG00000289867, FHOD3, LOC105372068, MIR5583-1, MIR5583-2, AC087683.2, LINC00907, ENSG00000267716, MIR4319, PSTPIP2, ENSG00000279354, ELOA2, ENSG00000279366,
AC044840.1, SRP72P1, ENSG00000267591, AC090246.1, AC012433.2, SNORA37, MIR4529, LOC105372126, ENSG00000267712, LOC105372132, AC006305.1, ENSG00000267146, LOC124904382, AC027097.2, ENSG00000231544, ENSG00000267209, AC090236.2, AC105105.2, ENSG00000252284, ENSG00000266946, LOC124900406, AC016229.1, PLEKHB2P1, RNU6-116P, AC090409.2,
ENSG00000267597, AC027514.2, AC022726.1, SERPINB5, ENSG00000289724, LINC01538, AC026585.1, AC079070.1, LOC124904358, AC090398.2, DIPK1C, ENSG00000283452, AC116003.3, ENSG00000287295, ENSG00000275827, LOC339298, RNU6-346P, AC027575.2, RPL26P35, GALR1, AC123786.1, AC091027.3, ENSG00000286186, ENSG00000279397, ENSG00000267287,
AC114341.1, AC114341.2, RBFADN, AC139100.1, SHC2, RPS2P52, AZU1, PRTN3, AC004528.1, AC004528.2, ENSG00000267736, AC005329.2, AC027307.3, AMH, MIR4321, SPPL2B, LSM7, ENSG00000105694, DIRAS1, ENSG00000267063, GNA15, ENSG00000280103, ENSG00000252408, ATCAY, AC016586.1,
PLIN5, KDM4B, AC104532.2, RFX2, ENSG00000267299, TUBB4A, C3, ENSG00000269385, ZNF358, CAMSAP3, ENSG00000269711, CD209, CLEC4M, ENSG00000269763, LRRC8E, RNA5SP463, AC010336.6, PIN1, PIN1-DT, ICAM4-AS1, MIR6793, ENSG00000278643, RTBDN, FARSA-AS1, AC092069.1,
DAND5, AC008569.2, OR7A1P, OR10B1P, RNU6-782P, AC004257.1, AC005776.2, PGLYRP2, ENSG00000288618, POLRMTP2, ENSG00000280332, ENSG00000279977, SIN3B, ABHD8, CCDC194, TMEM221, AC008761.2, UNC13A, AC008761.1, ENSG00000279617, MPV17L2, CIST1, IQCN, RN7SL513P, COMP,
ENSG00000288837, ENSG00000280282, TM6SF2, ENSG00000267629, MIR640, ZNF90, RPL7AP10, LOC105372321, LINC00664, BNIP3P26, AC123912.4, ZNF257, ENSG00000270475, AC010300.1, ENSG00000268992, ENSG00000267623, AC020905.1, AC005381.1, AC005394.1, AC007795.1, AC008798.3, ENSG00000266910, ENSG00000267692, TDRD12, AC008736.2,
SLC7A9, ENSG00000267611, AC008738.7, CEBPG, PEPD, AC020910.2, ENSG00000267767, LOC124904701, MIR6887, LGI4, FAM187B, AC002128.2, HAMP, MAG, APLP1, ENSG00000267786, SYNE4, CLIP3, ENSG00000279504, ENSG00000267142, AC022148.1, ZNF571-AS1, ZNF781, AC008395.1, AC011465.1,
GGN, FBXO17, NCCRP1, RPS29P25, ENSG00000275395, MAP3K10, TTC9B, PRX, BLVRB, SPTBN4, LTBP4, ENSG00000268797, CYP2S1, ENSG00000255730, AC011462.3, AC011462.2, ENSG00000269800, ENSG00000268997, PSG8-AS1, PSG4, TEX101, ETHE1, ENSG00000279103, CEACAM22P, MIR4531,
CEACAM16, AC092306.1, BCAM, APOC1, RNU6-611P, ENSG00000268053, IGFL1, AC006262.3, ENSG00000291298, PNMA8A, SLC8A2, ZNF541, CABP5, EMP3, KCNJ14, SULT2B1, AC008403.3, SACK1E, PLEKHA4, DHDH, CGB2, ENSG00000267335, CGB1, NTF4, AC008687.3,
ENSG00000283663, SCAF1, CPT1C, AC011495.3, RPS9P4, LOC105372435, SIGLEC11, SPIB, ENSG00000268518, SYT3, ACP4, SNORD88A, SNORD88B, TMEM277P, LOC105372441, ENSG00000269495, AC011483.1, AC011473.2, KLK10, KLK12, SIGLEC9, MIR8074, ENSG00000269021, ENSG00000267905, SIGLEC8,
SIGLEC5, AC018755.5, ENSG00000283236, MIR6801, ZNF534, ENSG00000189348, BIRC8, DPRX, ENSG00000269842, CACNG8, CACNG6, TARM1, LILRB2, MIR4752, LILRA4, ENSG00000288742, ENSG00000213016, KIR3DX1, ENSG00000235181, LILRA2, LILRB1, LILRP2, FCAR, NCR1, NLRP7,
ENSG00000243494, DNAAF3-AS1, MIR6804, ENSG00000276570, ENSG00000267706, TMEM190, AC020922.3, AC008735.1, ENSG00000279959, AC006116.5, AC006116.9, ZNF542P, TPRG1LP1, ENSG00000270804, ZSCAN18, MIR6806, ENSG00000279611, TRIM28, RN7SL525P, LOC105373346, LINC01874, LINC01875, ENSG00000223751, LINC01115, ENSG00000228799,
ENSG00000283766, ENSG00000290112, AC018685.3, ENSG00000288786, ENSG00000289300, AC010729.2, ENSG00000232044, GRASLND, U91324.1, LOC105373411, MBOAT2, ENSG00000290023, AC093904.4, AC093904.1, LOC105373422, AC010969.1, AC104794.4, AC104794.5, LOC124900536, SNORA80B, AC007314.1, RNU6-1081P, LOC100506405, MIR548S, ENSG00000290030,
MYCN, AC010745.2, ENSG00000289364, ENSG00000279663, VSNL1, MSGN1, AC098828.2, HS1BP3-IT1, LOC100507562, ENSG00000234207, AC012506.2, ENSG00000224361, RNU6-370P, FAM228A, LOC105374328, AC009228.1, ENSG00000233747, RNU6-936P, AC012073.1, ENSG00000224220, GAREM2, DRC1, EMILIN1, CGREF1, IFT172,
ENSG00000270846, ENSG00000277035, AC074011.1, RNA5SP89, TOGARAM2, ENSG00000235997, ENSG00000280154, SRD5A2, AL133243.1, LINC00486, LOC100271832, ENSG00000187999, VIT, RPL31P16, ENSG00000290100, ENSG00000235848, CYP1B1, CYP1B1-AS1, ATL2, LINC02613, RNU6-198P, AC009413.2, LINC01913, LINC02898, HAAO,
ENSG00000288886, ENSG00000289082, LINC01819, ENSG00000286796, AC010883.1, ENSG00000252804, ENSG00000278957, ENSG00000276048, LINC01121, RN7SL414P, RPL36AP14, AC016722.1, ENSG00000239332, AC073283.1, AC007402.2, CRTC1P1, MIR3682, ENSG00000237887, EFEMP1, ENSG00000202344, ENSG00000272180, ENSG00000270569, ENSG00000271707, ENSG00000237522, LOC100422418,
AC092567.1, EHBP1-AS1, ENSG00000251775, LOC105374769, LINC01800, LINC02576, ENSG00000172974, LINC03050, MEIS1-AS2, LINC01628, LOC101927661, LOC100421347, ENSG00000235035, AC007881.2, PAIP2B, EXOC6B, LOC105374802, NAT8, AC092653.1, AC073263.1, BOLA3, BOLA3-DT, M1AP, LOC102724482, LINC01291,
LINC01293, TACR1, EVA1A-AS, AC016716.2, CTNNA2, LRRTM1, LINC01815, AC098817.1, RPL37P10, ST6GALNAC2P1, TCF7L1-IT1, VAMP5, SFTPB, REEP1, LINC01943, ENSG00000288734, THNSL2, ANKRD36BP2, MIR4436A, IGKJ5, ENSG00000290104, AC027612.5, ENSG00000235147, CYP4F32P, FAM95A,
ENSG00000232594, ENSG00000288960, LMAN2L, FAHD2B, ENSG00000279791, ENSG00000270252, UBTFL6, ENSG00000235734, VWA3B, CRACDL, ENSG00000231822, LINC01104, ENSG00000270699, IL36R, AC007278.1, SLC9A2, ENSG00000227623, ENSG00000233639, ENSG00000290119, ENSG00000235522, AC005040.2, SLC5A7, ENSG00000236877, EDAR, AC108463.2,
ENSG00000227842, RN7SL297P, ENSG00000225496, IL1B, ENSG00000231292, AC016745.2, ENSG00000225398, PGM5P4-AS1, ENSG00000279957, ENSG00000236255, HTR5BP, ENSG00000290590, LINC01956, MARCO, SCTR, RPL17P15, MTATP6P26, ENSG00000286481, LINC01826, ENSG00000270815, MIR4783, MYO7B, ZFP91P1, AC012306.2, RPL14P6,
LINC01856, MZT2B, NOC2LP1, SMIM39, ENSG00000225448, ENSG00000227817, MED15P3, ENSG00000230992, NCKAP5-AS2, NCKAP5, AC092623.1, ENSG00000234060, ENSG00000228098, LCT, ENSG00000289974, THSD7B, LINC02631, AC092620.2, MIR7157, ENSG00000228134, TEX41, RPL6P5, LOC124900532, LYPD6B, ENSG00000224337,
LINC01931, LOC105373682, AC104777.1, ENSG00000226213, KCNJ3, AC061961.1, AC074099.1, CYTIP, RNU6-436P, RN7SL393P, MIR6888, ENSG00000227055, PLA2R1, TBR1, SLC4A10, CSRNP3, AC009495.1, RN7SKP152, ENSG00000225182, RNU6-766P, CERS6-AS1, ENSG00000214369, ENSG00000213981, AC007405.4, ENSG00000228507,
METAP1D, ENSG00000289413, ENSG00000278924, ENSG00000232788, RN7SL65P, LINC01305, RNU6-763P, RPL21P31, HOXD4, HOXD3, ENSG00000226363, ENSG00000279160, AC074286.1, ENSG00000225808, ENSG00000227241, RNU5E-9P, OSBPL6, CCDC141, ENSG00000270289, AC068196.1, ENSG00000223873, AC013733.1, LOC124900540, ZNF804A, LOC105373780,
ENSG00000227227, COL5A2, ENSG00000213601, AC013468.1, AC006460.2, STAT4-AS1, LOC729254, ENSG00000232658, AC074290.2, LINC01821, AC104823.1, RNU6-169P, ENSG00000213104, RFTN2, BOLL, ENSG00000244301, ENSG00000291279, ENSG00000290906, RNA5SP115, IMPDH1P10, SCYL2P1, CATSPERT, ENSG00000241790, SNORD70B, ENSG00000232994,
AC080075.1, AC009965.1, MIR3130-2, MIR3130-1, AC008269.2, ENSG00000237892, MIR1302-4, AC083900.1, AC108066.1, ABCA12, ENSG00000237525, LINC01614, ENSG00000288791, AC122136.1, AC073321.1, DIRC3, RPL7L1P9, MIR6809, RUFY4, RN7SKP38, PLCD4, CYP27A1, MIR375, CFAP65-AS1, AC068946.3,
ABCB6, AC114803.1, ENSG00000232789, AC053503.4, SLC4A3, ENSG00000203531, ENSG00000234193, ENSG00000226539, ENSG00000230621, IRS1, AC010735.2, SCYGR10, SLC19A3, RNA5SP121, DAW1, ENSG00000183514, LINC01807, AC009950.1, RNU6-451P, ENSG00000283202, ENSG00000289157, GCSIR, PSMD1, HTR2B, AC017104.3,
ENSG00000283312, AC017104.6, NMUR1, RPL21P35, PDE6D, ENSG00000260622, NPPC, ECEL1P2, CHRNG, NEU2, ENSG00000289129, SCARNA6, TRPM8, AC005538.1, AC097713.3, AC097713.1, LINC01891, GBX2, GBX2-AS1, RNU1-31P, DRC11, ENSG00000222449, AC012485.2, AC079612.2, OR6B3,
OTOS, CROCC2, ENSG00000225521, AC005104.1, FARP2, FAM240C, AC093642.7, ENSG00000289556, ENSG00000224160, RSPO4, RAD21L1, PDYN, ENSG00000289955, TMEM239, AVP, ATRN, ADRA1D, PRNT, PROKR2, SYNCRIPP1, HAO1, AL023913.1, ENSG00000224961, SEL1L2, AL121582.1,
ENSG00000220540, RNU6-27P, SNORD17, RNU2-56P, ENSG00000237259, RPL17P1, ENSG00000280229, RPL24P2, ENSG00000278041, PAX1, ENSG00000225170, SSTR4, LINC00656, ENSG00000279164, AL109954.2, ENSG00000204662, ENSG00000286270, GGTLC1, AL110503.1, RNU6-1257P, AL035252.5, AL121772.3, LOC110467522, DUX4L37, LINC00028,
ID1, ENSG00000289875, MIR3193, TSPY26P, MIR1825, BPIFA2, BPIFB5P, SNTA1, RPS2P1, ASIP, TP53INP2, LOC124900460, AL356652.1, MMP24, ENSG00000261582, SACK1C, FER1L4, ENSG00000222460, LOC124904972, RNU4-40P, ENSG00000232406, MYL9, TLDC2, AL034422.1, ENSG00000228234,
VSTM2L, ENSG00000199691, RN7SL116P, RPL23AP81, ENSG00000272407, RN7SL615P, PTPRT, PTPRT-DT, ENSG00000237555, GTSF1L, TOX2, JPH2, FITM2, HNF4A, R3HDML-AS1, ENSG00000283440, ENSG00000132832, CCN5, WFDC5, PI3, MATN4, RBPJL, SDC4, RNU6ATAC38P, SLC12A5-AS1,
NCOA5, AL133520.1, RNU6-563P, ENSG00000237423, AL137078.2, KRT18P4, LINC01275, ENSG00000228663, ATP9A, SALL4, RNU6-347P, AL109610.1, AL031674.1, TSHZ2, AL391097.3, ENSG00000241721, DOK5, ENSG00000280387, BMP7, LOC112268270, CTCFL, CIMIP1, APCDD1L-DT, ENSG00000237121, TUBB1,
ZNF831, AL035250.1, AL389889.1, AL132822.1, MIR4533, ENSG00000276627, ENSG00000289577, MIR1257, HRH3, GATA5, AL499627.2, MIR1-1HG, ENSG00000223669, MRGBP, ENSG00000125514, LINC01056, AL096828.5, KCNQ2, SRMS, LIME1, ENSG00000273047, ZBTB46, C20orf204, TCEA2, LOC102724594,
LOC102724652, ENSG00000224860, RNA5SP488, ASMER1, ENSG00000288536, AJ009632.1, RN7SL163P, ENSG00000215353, FDPSP6, NCAM2, LINC01687, RNU6-123P, AP001439.1, CYYR1-AS1, CYYR1, NCSTNP1, ENSG00000215317, GRIK1, KRTAP23-1, TIAM1-AS1, AP000254.2, ENSG00000234107, MIS18A-AS1, ENSG00000279690, OLIG2,
RPL3P1, CLDN14, ENSG00000215734, AP001407.1, ENSG00000289538, DSCR4, DSCR8, DSCR10, LOC100288590, LOC105372802, ENSG00000237609, GET1-SH3BGR, AF064860.1, DSCAM, ENSG00000184012, MIR6814, AP001619.1, TFF3, AP001625.1, AP001626.1, PDE9A-AS1, ENSG00000237864, TMEM97P1, PWP2, AP001056.1,
AP001062.1, AP001062.3, ENSG00000274225, ENSG00000228709, KRTAP10-5, KRTAP10-9, KRTAP12-5P, TSPEAR, AL844908.2, LINC00334, AL133493.1, PCBP3, AP001469.2, S100B, PARP4P3, ANKRD62P1, ENSG00000230481, ENSG00000253460, GAB4, ENSG00000290931, SLC25A18, AC007666.2, ARL2BPP10, BCRP7, DGCR5,
ENSG00000271275, ENSG00000283366, ENSG00000231086, RTL10, AC006547.2, LINC02891, DGCR6L, AC007663.3, AC007663.4, ENSG00000277971, SLC9A3P2, ENSG00000290981, BCRP2, TMEM191C, AP000553.9, YPEL1, PRAMENP, ENSG00000249333, ENSG00000253823, ENSG00000275361, ENSG00000227710, ENSG00000224465, LOC100533679, ENSG00000286129, IGLV1-50,
IGLV1-47, IGLV1-40, IGLV1-36, ENSG00000253631, ZNF280B, ENSG00000231392, IGLV3-9, ENSG00000289120, ENSG00000253234, IGLC1, ENSG00000227755, AP000345.2, ENSG00000278655, CHCHD10, SMARCB1, AP000355.1, LOC124905092, LOC124900481, Z99916.1, MYO18B, Z95115.2, Z97353.2, ENSG00000236858, LINC01638, LINC02554
